Organism: Homo sapiens
Source: Harmonizome dataset GEO Signatures of Differentially Expressed Genes for Diseases
Set type: disease perturbation
Association: gene-disease associations by differential expression of gene following disease perturbation
Measurement: gene expression by microarray

Increased expression (300):
ZNF35, AHCYL2, EIF3K, EPHA1-AS1, MZF1, ARHGAP32, PTDSS1, LOC149373, TOPBP1, ZNF419, MICAL2, SFXN2, MTMR4, CALHM1, ITGA10, DPAGT1, MASP2, INHBC, PRMT2, ANXA6, SYPL2, ZNF709, FBXL7, HOXB7, NKX3-1,
DHX30, PMS2P1, DENND2D, PARD3B, NUDT17, IHH, TEK, CRAMP1, FNIP2, HOGA1, A2M, DSP, PPP3CB, LOC654342, CD84, LOC200609, LOC646214, PLCE1, POLR1B, COMMD7, LOC100130938, SBNO1, SLC4A1AP, HRH3, SPIN2B,
TBCA, CXCL17, ADARB1, SLC22A7, ZMYND8, ANKRD54, EI24, GLRX5, TPCN2, DNHD1, GLB1L, NSD3, MRPS7, FBXW10, SREK1, CALU, HCCS, SIGLEC6, SERPINA9, SLC35C1, ZMAT2, PIP4K2C, MID2, BRPF1, MUC5AC,
DCAF7, CYRIB, LOC389247, KAT7, CALN1, ACF, FGA, SLC12A5, DESI2, ARHGEF12, LAMC2, CTSK, LTBP2, COQ10A, CYP11B2, CCDC86, TNNI2, ZNF354B, AAK1, PAX1, CALCA, NDUFAF4, FARS2, TIMM23, TLR5,
GPATCH4, ZNF44, PIEZO2, PLAAT3, PSG4, DCTN2, TAF8, SYNE2, KIAA1549L, PTN, HYPK, ACSS1, TFCP2L1, TNRC6C, DAAM2, ASTN1, GTF3C4, DCAF4, INPP4B, DIP2C, NAPA-AS1, ELP3, NRSN2, SPOCK1, ANKRD45,
ADO, NSFL1C, CPSF3, GBA2, CDC25C, CCDC169, RFNG, NINL, PRKG2, SAMD3, ALKBH1, SLC7A6, MRPL47, MCTS1, KRT8P12, SCAMP5, MS4A1, TRPM6, WHRN, ZNF2, SWI5, TMEM43, BRK1, GNL1, SEC14L5,
ENTREP1, ZNF322, LRCH2, EXT2, CLCN5, USP4, RBM12B, MAP3K14, SLC25A53, MAK16, CNPY2, HEXB, NQO2, LINC00491, USP6, SPTAN1, KLK4, SLC35B1, KATNIP, FXYD2, SCUBE2, LAMTOR5, ORMDL2, TSTD1, LHX3,
ATAD3B, LINC02145, SERPINA7, BNIP1, CDK12, DTX4, MGAT5, TRIM2, TDRG1, KRT37, NAAA, MPP3, P3H1, PRB4, LOXL2, VSX1, FILIP1L, WBP1L, ERBB4, TAFA4, LNP1, TBC1D27P, IQGAP3, SHANK2, LARP7,
ERP27, HDHD5, CS, ZNF805, SLC25A44, HM13, DLEU7, ATP13A4, FMNL3, NDUFAF2, SRA1, C1orf226, AMN, MYOZ2, VANGL1, CRACDL, TGFB3, NUDT14, HPX, LAMC1, ITGB1BP1, GALNT5, GRIN3A, MAP3K9, MAPKAPK5-AS1,
NBPF8, NHLRC3, EIF2B5, THAP8, CDK5RAP1, STK36, MPPED2, S1PR4, ESR1, TSPAN13, SKA2, PUS3, PSMD2, THUMPD2, RMI2, SCN4A, FUCA2, LOC286052, BCL2L15, ZIM2, CD9, ZNF778, PSMC1, FLJ33544, CPA4,
FAM218A, POR, FTSJ3, TCF15, LINC00593, GRP, PTGES, RPUSD3, RPL36AP52, PUM3, APEH, CASS4, KCND3, UPK1A, CTRB1, MACROH2A1, AQP6, P2RX6, METTL6, HIP1R, PRLH, ECM1, RRAGD, SLC7A3, VPS11,
LOC100506870, SLC30A2, SPOCD1, TNNT3, TTLL10, PGM5-AS1, SAYSD1, KALRN, TREX2, SHOX2, U2AF2, RPS6KA6, ARHGEF17, CTPS2, DOCK5, DESI1, DDX6, RNF130, C2orf42, TMEM252, TDRKH, SSX3, LOC286359, TIPE2, BCL2L14

Decreased expression (300):
ARHGAP17, SDHA, MED29, LPIN2, HP1BP3, EPB41L4A-AS1, CDKN1C, TRUB2, PA2G4, PEX11A, DMAC2L, MPLKIP, CDYL, SPARC, NUDT19, KLF10, POLE3, BABAM2, CPPED1, ANAPC5, EMC4, SDHAF2, STX11, RIDA, NDUFC2,
RNF115, TTI1, BPHL, WIPF1, TUBGCP3, PHACTR4, GTF2IRD1, KCTD3, SRRM1, G0S2, SLC26A11, TBCCD1, DIDO1, PLGRKT, PREP, OSR2, TXNDC15, FAM53C, KIAA1191, WASF3, GON7, SLC16A2, NDN, CFAP251, ARPC5L,
TKFC, UBAP1, GALNT10, MRPL18, FAM32A, SCML2, NCOA1, CFLAR, TIMM44, USP30, ORMDL1, ETFBKMT, TCAF1, KCTD15, DFFA, USP6NL, MAN1A2, MMAB, RNF149, IFNGR2, ACYP2, IPO13, TNFRSF1A, MBD1, MISO1,
C1orf174, PTGFRN, DBR1, TRIP10, TFAP2D, ATP2C1, AKIP1, ELK1, IKZF4, GTF3C6, STARD3, HADHA, EEA1, IMPA2, RUNDC1, LARS2, XXYLT1, SFMBT2, PTMA, GPR155, AGPAT5, RPN1, C5orf24, ID2, PKP4,
EBP, COMMD2, PARP4, RNF170, CMC4, CC2D1A, CRAT, HEG1, BNIP3L, CCDC6, SPON1, LNPK, SETD2, ILF3, GNAS, MIER3, AZIN1, KLHL12, TGFBRAP1, WDR82, CZIB, KDM1B, RHOJ, RPL7L1, WIZ,
TIMM50, EPB41L5, BIN1, CEP126, CELF1, MGAT4B, RAD1, PEX14, MTNAP1, COLEC11, IBA57, PLAT, CNNM3, SAR1B, TMEM70, PABPC4, ARIH2, ETFRF1, SH3GL1, RETSAT, TUFT1, CRKL, GCLM, DENND6B, NAE1,
TARS2, VEGFC, SLC1A4, LACTB2, MAPK1IP1L, TCEAL9, SNX1, APOO, PER2, FAHD1, CPT2, TMEM209, HUS1, SRSF11, THG1L, SNRPB, AS3MT, IRF1, TBC1D24, SYS1, GCSH, UTP3, CEP20, TM9SF1, PIGX,
SLC35D1, NUDT4, GUSB, TIMM21, MAN2C1, LOC148413, AVPR1A, ECSCR, WDR6, TPST1, ASH2L, STXBP1, MAGT1, METTL16, VTA1, SEMA3B, DNAJC11, PRKAR1B, TRIM6, CYB561, ACO1, PSD3, SPAST, ACTR1B, MAPKAP1,
PSMB8, TTC7A, GNPNAT1, REST, PSMC5, EAF1, TMBIM4, ABHD3, FCN2, ULK2, NME1, ELF1, MGARP, NEFH, DRC4, TNIP2, SPECC1L, MTA1, FBXO28, TLCD2, RRP36, MDH1B, PPP2R2D, OS9, KLRD1,
BPNT1, NPEPL1, ANGEL1, CCS, DDX23, CDC25B, ZFAND3, REEP5, ACOT4, HDAC8, RAB35, LRIF1, MRPL49, COX18, C17orf58, ACBD6, TMEM42, NUBP1, TP53BP2, PACSIN3, PPIL4, PARP3, ARNT, HACE1, SLC22A5,
CHIC2, NEK11, SNHG16, PTTG1IP, MTA3, CCBE1, PTPN2, GLIS2, VWA1, MRPL44, SUPT6H, TRIM8, NDRG3, HEATR5A, GIMAP6, SLC44A3, SDHAF4, TRIQK, MAP3K12, PUM1, PHYH, ACYP1, XPNPEP1, C11ORF48, ATRN,
ING5, POLR2J2, SGMS1, PXDN, FBXO5, PDIA4, OPN3, AASDHPPT, GSTZ1, SOCS6, NBN, SLC7A2, H2AZ1, MXI1, UGGT1, PFAS, IL6R, GALM, DAP3, USP28, MRPS18B, ZNF582-DT, GRHPR, AGPAT2, USP40

Gene set: Adenoma_Adrenal gland_GSE8514
Study: GSE8514
Link: http://www.ncbi.nlm.nih.gov/geo/query/acc.cgi?acc=GSE8514
